GO term: (S)-2-(5-amino-1-(5-phospho-D-ribosyl)imidazole-4-carboxamido) succinate lyase (fumarate-forming) activity
Species: Escherichia coli K-12
Database: Gene Ontology annotations
Description: Catalysis of the reaction: (S)-2-(5-amino-1-(5-phospho-D-ribosyl)imidazole-4-carboxamido)succinate = fumarate + 5-amino-1-(5-phospho-D-ribosyl)imidazole-4-carboxamide.
Identifier: GO:0070626
Parent terms: is a amidine-lyase activity
Aspect: molecular function
Evidence codes: IEA electronic annotation

Genes annotated directly (1):
- purB (adenylosuccinate lyase): enables, IEA
